sodium:iodide symporter activity
Xenopus laevis, Gene Ontology annotations

Enables the transfer of a solute or solutes from one side of a membrane to the other according to the reaction: iodide(out) + Na+(out) = iodide(in) + Na+(in).

Identifier: GO:0008507
Synonyms: sodium/iodide symporter activity
Parent terms: is a iodide transmembrane transporter activity; is a monoatomic anion:sodium symporter activity
Aspect: molecular function
Evidence codes: IEA electronic annotation

Genes annotated directly (1):
- slc5a5.L (solute carrier family 5 member 5 L homeolog): enables, IEA
